Organism: Mus musculus
Source: Mouse Genome Informatics, Mammalian Phenotype annotations of single-gene genotypes

Genes whose perturbation gives this phenotype (1):
- Prl (prolactin): Prl<tm1Hmn>/Prl<tm1Hmn> PMID:12399440

Phenotype: pituitary gland hypertrophy
increase in the bulk size of the pituitary gland due to cell enlargement
Identifier: MP:0013336
Synonyms: hypertrophic hypophysis; hypertrophic pituitary gland; hypophysis hypertrophy
Parent terms: is a enlarged pituitary gland
